# Herpes Simplex Infections

Organism: Homo sapiens
Source: Enrichr library DisGeNET
Set type: genes associated with a disease
Resource: https://www.disgenet.org

Genes (502):
AAVS1, ABCB1, ABCB6, ACKR1, ADGRB1, ADRM1, ADSS2, AFDN, AFP, AGFG1, AHSA1, AIMP2, AKT1, ALB, ANPEP, ANTXR2, APC, APOE, APP, AR, ARHGEF7, ARRB2, ASAH1, ASCC1, ASS1,
ATF3, ATM, ATN1, ATR, ATRX, BCL2, BDNF, BECN1, BGLAP, BMAL1, BMI1, BMP2, BPHL, BRCA2, BTK, BTLA, CALCA, CALCR, CALR, CASP1, CASP3, CASP8, CASP9, CAST, CAT,
CBLL2, CCK, CCL2, CCN1, CCNA2, CCR2, CCR5, CD160, CD274, CD34, CD38, CD40, CD40LG, CD44, CD68, CD80, CD86, CDC34, CDK1, CDK15, CDK16, CDKN1A, CDKN3, CDX2, CEACAM3,
CEACAM5, CEACAM7, CES2, CFDP1, CH25H, CHMP3, CHP1, CILK1, CLDN11, CLEC9A, COL18A1, COMMD3-BMI1, COMT, COX8A, CPS1, CPVL, CRH, CRK, CRP, CSF2, CSH1, CSH2, CTCF, CTTNBP2, CX3CR1,
CXCL10, CXCR4, CYP1A1, CYP2B6, CYP4B1, CYTIP, DCAF1, DCK, DCLRE1C, DDX53, DEFA5, DNAJB1, DPP6, DTYMK, DUSP2, DUT, EDN1, EGF, EGFR, EGR1, EIF2AK2, EIF2AK3, EIF2S1, EIF4A2, EIF4E,
EIF4EBP1, EIF4G1, EIF4G2, EIF4H, ELAVL3, EMD, ENO2, ENPEP, ENPP1, EPCAM, EPHA3, EPO, ERBB2, ERBIN, ERCC6, ERCC8, ERVK-11, ERVK-18, ERVK-19, ERVK-20, ERVK-6, ERVK-9, ERVW-1, ERVW-4, ESR1,
F3, FANCD2, FASLG, FASN, FCGRT, FGF2, FLNB, FLT3, FLT3LG, FOS, FXN, G3BP1, GAD1, GDNF, GEMIN4, GFAP, GH1, GJA1, GLB1, GLI1, GRAP2, GRIN1, GRIN2A, GRIN2D, GRP,
GTF2H1, GUSB, GZMA, GZMB, H19, HAVCR2, HBB, HBZ, HCFC1, HDAC4, HDAC5, HDAC9, HES1, HIPK2, HLA-A, HLA-C, HLA-DRB1, HLA-G, HMGA1, HMGB2, HNRNPC, HNRNPDL, HS3ST1, HS3ST6, HSP90AA1,
HSPA4, HSPA8, HSPA9, ICAM1, IDO1, IFI16, IFNA1, IFNA13, IFNB1, IFNG, IFNGR1, IFNL4, IGHG3, IKBKG, IL10, IL11, IL13, IL15RA, IL17A, IL18, IL2, IL3, IL36G, IL4, IL6,
INS, INSM1, IRAK4, IRF2, IRF3, IRS1, ITGAL, ITGAM, ITGAV, ITGB2, ITIH4, KCNIP4, KDM1A, KDM4A, KDM6A, KIF23, KLF6, KLK3, KNG1, LAMC2, LAT, LBR, LEF1, LGALS1, LGALS4,
LHCGR, LIF, LMNA, LMNB1, LRRC7, LSM2, LTA, LTF, MAP2K7, MAP3K14, MAPK1, MAPK14, MAPT, MCRS1, MDK, MDM2, MED23, MICB, MIP, MIR132, MIR155, MIR21, MME, MON1B, MSC,
MSI1, MSN, MT-CO2, MTOR, MTR, MUC4, MUL1, MX1, MYBL2, MZF1, NANOG, NBPF1, NEAT1, NECTIN1, NECTIN2, NES, NFE2L2, NFIA, NFIB, NFIC, NFIX, NFKB1, NFKBIA, NFYA, NGF,
NHS, NLRC3, NOLC1, NOS2, NPEPPS, NT5C3A, NTS, NTSR1, NUCLEOLIN, NUMA1, NXF1, ODC1, PABPC1, PARG, PBK, PCNA, PDLIM7, PDYN, PDZD8, PEDS1, PEDS1-UBE2V1, PENK, PGBD3, PHGDH, PHPT1,
PIK3CA, PIK3CB, PIK3CD, PIK3CG, PKLR, PLAAT4, PLAG1, PLAU, PML, PNO1, PNP, POLD1, POLDIP2, POLH, POLQ, POMC, POU2F1, PPP1R15A, PPP3CA, PRH2, PRKACG, PRKCE, PRKG1, PRKN, PRKRA,
PROM1, PROS1, PRPF38B, PSAT1, PSD4, PSEN1, PSG2, PSMB8, PSMD2, PSMG1, PTBP1, PTGER2, PTGER4, PTGS2, PTPRC, PVR, RAB3GAP1, RAD51, RAG1, RALBP1, RBBP6, RBL2, RBMS3, RCOR1, REST,
RHOV, RIGI, RIMS2, RIPK1, RNASE1, RNF19A, ROBO3, RPAIN, RPL21, RPL22, RPL29, RPL41, RPS11, RREB1, S100A1, S100B, S11, SALL1, SAMHD1, SCLC1, SCT, SEC14L2, SELPLG, SEMA6A, SENP1,
SERPINA1, SFTPC, SH3KBP1, SLC18A2, SLC22A1, SLC25A37, SLC29A1, SLC2A1, SLC3A2, SLC5A5, SLC6A2, SLC6A5, SLC6A8, SLPI, SMAD3, SMAD4, SMARCA5, SMC4, SMUG1, SOAT1, SOCS1, SOD1, SOX3, SP1, SPARC,
SPIN1, SPRR2A, SRRM2, SSBP1, SST, STAT1, STAT3, STAT4, SUCLA2, SUGCT, TAP1, TAT, TBC1D9, TBCE, TBK1, TCF4, TERT, TG, TGFB1, TH, THBD, THBS1, TIA1, TICAM1, TIMP2,
TIMP3, TLK1, TLR3, TLR7, TLR9, TLX2, TMPO, TMPRSS11D, TNF, TNFRSF14, TNFRSF6B, TNFSF11, TNFSF14, TNFSF15, TNKS, TNKS2, TOR1A, TOR1AIP1, TP53, TRAF3, TRBV20OR9-2, TRE-TTC3-1, TREH, TRIM69, TRPV1,
TRS-TGA2-1, TSPAN1, TYMS, TYR, TYRO3, UBE2B, UBE2V1, UNC93B1, UNG, USO1, USP7, VCP, VEGFA, VHLL, VIM, VWF, WDTC1, XPA, XRCC5, XRCC6, XYLT2, ZNF253, ZNF35, ZNF436, ZNF569,
ZNF629, ZNF763
